Disease: microlissencephaly
Species: Homo sapiens
Database: Rat Genome Database disease ontology annotations
Description: A lissencephaly characterized by lissencephaly in combination with severe congenital microcephaly.
Identifier: DOID:0112234
Synonyms: microlissencephalies
Parent terms: is a lissencephaly
Child terms with annotated genes: lissencephaly 4 (2); lissencephaly 6 (1)
Evidence codes: IAGP association of genotype and phenotype

Genes annotated directly (2):
- CIT (citron rho-interacting serine/threonine kinase): IAGP from ClinVar PMID:25741868
- CPAP (centrosome assembly and centriole elongation protein): IAGP from ClinVar PMID:15793586

Further genes annotated to more specific terms (3):
MYH11, KATNB1, NDE1
